CWC22
Homo sapiens, miEAA, NPInter mature

microRNAs (2):
- hsa-miR-877-3p
- hsa-miR-615-3p
